# cysteine-type exopeptidase activity

Organism: Danio rerio
Source: Gene Ontology annotations
Aspect: molecular function
Evidence codes: IEA electronic annotation

Catalysis of the hydrolysis of C- or N-terminal peptide bonds in a polypeptide chain by a mechanism in which the sulfhydryl group of a cysteine residue at the active center acts as a nucleophile.

Genes annotated directly (2):
- scrn2 (secernin 2): enables, IEA
- scrn3 (secernin 3): enables, IEA

Further genes annotated to more specific terms (2):
- mindy1 (MINDY lysine 48 deubiquitinase 1)
- mindy2 (MINDY lysine 48 deubiquitinase 2)

Identifier: GO:0070004
Parent terms: is a cysteine-type peptidase activity; is a exopeptidase activity
Child terms with annotated genes: cysteine-type carboxypeptidase activity (2)
